# system process

Organism: Gallus gallus
Source: Gene Ontology annotations
Aspect: biological process
Further genes annotated only to more specific terms: 811
Evidence codes: IEA electronic annotation

A multicellular organismal process carried out by any of the organs or tissues in an organ system. An organ system is a regularly interacting or interdependent group of organs or tissues that work together to carry out a biological objective.

Genes annotated directly: involved in, IEA (10):
KCNQ1 OR51M1 HTR4 LOC419080 LOC107049066 NOS1 TBC1D9B TBC1D9 TBC1D8 TRPA1

Identifier: GO:0003008
Synonyms: organ system process
Parent terms: is a multicellular organismal process
Child terms with annotated genes: muscle system process (97); circulatory system process (163); renal system process (40); respiratory system process (3); excretion (8); digestive system process (35); nervous system process (570); endocrine process (17)
